Gene list: BL4336 (TRIP12)
Species: Homo sapiens
Database: Harmonizome dataset NURSA Protein Complexes
Set type: protein complex
Association: protein-protein complex associations by identification of protein in complex recovered using IP-MS
Measurement: protein complex by immuno-precipitation followed by mass spectrometry

Genes (108):
- ACTG1 (actin gamma 1)
- ALYREF (Aly/REF export factor)
- ARAF (A-Raf proto-oncogene, serine/threonine kinase)
- ARHGEF6 (Rac/Cdc42 guanine nucleotide exchange factor 6)
- ARHGEF7 (Rho guanine nucleotide exchange factor 7)
- ARSG (arylsulfatase G)
- CAPN11 (calpain 11)
- CCAR2 (cell cycle and apoptosis regulator 2)
- CEP170 (centrosomal protein 170)
- DCD (dermcidin)
- DDX17 (DEAD-box helicase 17)
- DDX21 (DExD-box helicase 21)
- DDX39A (DExD-box helicase 39A)
- DSP (desmoplakin)
- EEF1A2 (eukaryotic translation elongation factor 1 alpha 2)
- GATAD2B (GATA zinc finger domain containing 2B)
- GIT2 (GIT ArfGAP 2)
- H1-6 (H1.6 linker histone, cluster member)
- HDAC1 (histone deacetylase 1)
- HDAC2 (histone deacetylase 2)
- HK1 (hexokinase 1)
- HNRNPR (heterogeneous nuclear ribonucleoprotein R)
- HNRNPU (heterogeneous nuclear ribonucleoprotein U)
- HSP90AA1 (heat shock protein 90 alpha family class A member 1)
- HSPA1B (heat shock protein family A (Hsp70) member 1B)
- HSPA1L (heat shock protein family A (Hsp70) member 1 like)
- HSPA2 (heat shock protein family A (Hsp70) member 2)
- HSPA5 (heat shock protein family A (Hsp70) member 5)
- HSPA6 (heat shock protein family A (Hsp70) member 6)
- HSPA8 (heat shock protein family A (Hsp70) member 8)
- HSPB1 (heat shock protein family B (small) member 1)
- ISY1 (ISY1 spliceosome associated protein)
- KANK2 (KN motif and ankyrin repeat domains 2)
- KDM1A (lysine demethylase 1A)
- KPNB1 (karyopherin subunit beta 1)
- LMNA (lamin A/C)
- MATR3 (matrin 3)
- MDC1 (mediator of DNA damage checkpoint 1)
- MKI67 (marker of proliferation Ki-67)
- MTA2 (metastasis associated 1 family member 2)
- NOLC1 (nucleolar and coiled-body phosphoprotein 1)
- NUCLEOLIN (nucleolin multifunctional protein)
- NUMA1 (nuclear mitotic apparatus protein 1)
- NUP153 (nucleoporin 153)
- PAK2 (p21 (RAC1) activated kinase 2)
- PBRM1 (polybromo 1)
- PCBP2 (poly(rC) binding protein 2)
- PCBP3 (poly(rC) binding protein 3)
- PDCD6IP (programmed cell death 6 interacting protein)
- POP1 (POP1 ribonuclease P/MRP subunit)
- POP4 (POP4 ribonuclease P/MRP subunit)
- POU2F3 (POU class 2 homeobox 3)
- PPP1CB (protein phosphatase 1 catalytic subunit beta)
- PRPF19 (pre-mRNA processing factor 19)
- PUF60 (poly(U) binding splicing factor 60)
- RBBP7 (RB binding protein 7, chromatin remodeling factor)
- RFC2 (replication factor C subunit 2)
- RIF1 (replication timing regulatory factor 1)
- RPL11 (ribosomal protein L11)
- RPL15 (ribosomal protein L15)
- RPL17 (ribosomal protein L17)
- RPL23A (ribosomal protein L23a)
- RPL29 (ribosomal protein L29)
- RPL3 (ribosomal protein L3)
- RPL4 (ribosomal protein L4)
- RPL7 (ribosomal protein L7)
- RPLP0 (ribosomal protein lateral stalk subunit P0)
- RPP40 (ribonuclease P/MRP subunit p40)
- RPS2 (ribosomal protein S2)
- RPS3 (ribosomal protein S3)
- RPS3A (ribosomal protein S3A)
- RPS4Y1 (ribosomal protein S4 Y-linked 1)
- RPS6 (ribosomal protein S6)
- RPS8 (ribosomal protein S8)
- RUVBL1 (RuvB like AAA ATPase 1)
- RUVBL2 (RuvB like AAA ATPase 2)
- SCYL1 (SCY1 like pseudokinase 1)
- SEC31A (SEC31 homolog A, COPII component)
- SKI (SKI proto-oncogene)
- SKIL (SKI like proto-oncogene)
- SLC41A3 (solute carrier family 41 member 3)
- SMAD4 (SMAD family member 4)
- SMARCA5 (SNF2 related chromatin remodeling ATPase 5)
- SNRPB2 (small nuclear ribonucleoprotein polypeptide B2)
- SRRM2 (serine/arginine repetitive matrix 2)
- SUPT6H (SPT6 homolog, histone chaperone and transcription elongation factor)
- TBC1D7 (TBC1 domain family member 7)
- TCOF1 (treacle ribosome biogenesis factor 1)
- TLE3 (TLE family member 3, transcriptional corepressor)
- TNKS (tankyrase)
- TOE1 (target of EGR1, exonuclease)
- TOP2A (DNA topoisomerase II alpha)
- TOP2B (DNA topoisomerase II beta)
- TRIM39 (tripartite motif containing 39)
- TRIP12 (thyroid hormone receptor interactor 12)
- TSC1 (TSC complex subunit 1)
- TSC2 (TSC complex subunit 2)
- TUBA1C (tubulin alpha 1c)
- TUBA3E (tubulin alpha 3e)
- TUBB (tubulin beta class I)
- TUBB2A (tubulin beta 2A class IIa)
- TUBB4B (tubulin beta 4B class IVb)
- TUBB6 (tubulin beta 6 class V)
- VIM (vimentin)
- WDR62 (WD repeat domain 62)
- ZMYM2 (zinc finger MYM-type containing 2)
- ZMYND8 (zinc finger MYND-type containing 8)
- ZNF592 (zinc finger protein 592)
